# pantothenate import across plasma membrane

Organism: Candida albicans SC5314
Source: Gene Ontology annotations
Aspect: biological process
Evidence codes: IBA biological aspect of ancestor; IEA electronic annotation

The directed movement of pantothenate from outside of a cell, across the plasma membrane and into the cytosol.

Genes annotated directly (1):
- CAALFM_C602650CA (uncharacterized protein): acts upstream of or within, IEA | involved in, IBA

Identifier: GO:0098717
Synonyms: pantothenate import into cell
Parent terms: is a pantothenate transmembrane transport; is a import across plasma membrane
